Kinase: SGK2 (serum/glucocorticoid regulated kinase 2)
Species: Homo sapiens
Database: KEA3, STRING.bind library
Content: physical partners from STRING

Interacting proteins (16):
A1BG-AS1, MBD2, NEDD4L, PRKAA1, PRKAA2, PRKACA, PRKACB, PRKACG, PRKX, RAF1, SGK1, TSC22D1, TSC22D2, TSC22D3, TSC22D4, WWP1
